# phenotypic switching: normal

Organism: Candida albicans SC5314
Source: Candida Genome Database phenotype annotations

The ability to undergo a reversible change from one distinct phenotype to another, resulting from changes in gene expression rather than from mutation. Cells in a specific phenotypic state have a distinct cellular morphology, which may be reflected in distinct colony morphology and different cellular properties, such as the ability to mate. A well-known example of phenotypic switching is the white-opaque switch of Candida albicans.

Genes whose perturbation gives this phenotype (15):
- FAR1 (cyclin-dependent protein serine/threonine kinase inhibiting protein): null, homozygous diploid, classical genetics PMID:18162580
- OFI1 (Ofi1p): null, homozygous diploid, classical genetics, MTLa/MTLa background, white-to-opaque switching PMID:17880264
- HAP3 (Hap3p): null, homozygous diploid, classical genetics, MTLa/MTLa background, white-to-opaque switching PMID:17880264
- URA3 (orotidine-5'-phosphate decarboxylase): unspecified, unknown ploidy, classical genetics, white-to-opaque switching PMID:1569024
- SIR2 (Sir2p): null, homozygous diploid, classical genetics, normal switching in all SC5314 lineages other than the original BWP17 background PMID:38446018
- STE4 (G protein subunit beta): null, homozygous diploid, classical genetics PMID:18162580
- WOR3 (Wor3p): null, heterozygous diploid, classical genetics PMID:40779608
- CPH1 (homeodomain family transcription factor): null, homozygous diploid, classical genetics PMID:18162580
- CEK1 (mitogen-activated serine/threonine-protein kinase): null, homozygous diploid, classical genetics PMID:18162580
- STE3 (Ste3p): null, homozygous diploid, classical genetics PMID:18162580
- VPS21 (Rab family GTPase): reduction of function, homozygous diploid, classical genetics PMID:40083411
- PSO2 (Pso2p): null, homozygous diploid, classical genetics, white-to-opaque switching PMID:16950924; null, heterozygous diploid, classical genetics, white-to-opaque switching PMID:16950924
- HDA1 (histone deacetylase): null, homozygous diploid, classical genetics, opaque-to-white switching PMID:11404352
- CEK2 (Cek2p): null, homozygous diploid, classical genetics PMID:18162580
- STE2 (alpha-factor pheromone receptor): null, homozygous diploid, classical genetics PMID:18162580
